Organism: Homo sapiens
Source: Harmonizome dataset Pathway Commons Protein-Protein Interactions
Set type: interacting protein
Association: protein-protein associations from low-throughput or high-throughput protein-protein interaction data
Measurement: association by data aggregation

Genes (17):
- GPC5 (glypican 5)
- EXT2 (exostosin glycosyltransferase 2)
- GPC1 (glypican 1)
- GPC2 (glypican 2)
- SDC4 (syndecan 4)
- GPC6 (glypican 6)
- GPC3 (glypican 3)
- SDC3 (syndecan 3)
- GPC4 (glypican 4)
- AGRN (agrin)
- OSTF1 (osteoclast stimulating factor 1)
- CNTF (ciliary neurotrophic factor)
- SDC1 (syndecan 1)
- TRAP1 (TNF receptor associated protein 1)
- MYH1 (myosin heavy chain 1)
- HSPG2 (heparan sulfate proteoglycan 2)
- SDC2 (syndecan 2)

Set: EXT1
exostosin glycosyltransferase 1. This gene encodes an endoplasmic reticulum-resident type II transmembrane glycosyltransferase involved in the chain elongation step of heparan sulfate biosynthesis. Mutations in this gene cause the type I form of multiple exostoses. [provided by RefSeq, Jul 2008] (NCBI Entrez Gene Database, 2131)
Link: http://www.ncbi.nlm.nih.gov/gene/2131
